# hsa-miR-3912

Organism: Homo sapiens
Source: Harmonizome dataset TargetScan Predicted Nonconserved microRNA Targets
Set type: microRNA
Association: target gene-microRNA associations predicted using nonconserved miRNA seed sequences
Measurement: association by computational motif search

Genes (58):
TRMT10C, TMEM68, ZNF804A, SCYL2, UFM1, PGM5, PDSS2, PANK2, SLC18A2, PNPLA3, PDGFC, KIF5B, NIPAL3, CD200, DYNC1I2, SETD7, CCDC71L, NTAQ1, SACS, IL15RA, VPS13C, RAB11FIP4, PDLIM4, DENR, EMILIN2,
KSR2, CD160, WLS, TREML4, PXYLP1, PRELID2, SUB1, SMPX, PLCH1, ATOH7, ZNF655, DCAF12, ARID1B, KCNJ8, ST8SIA3, GASK1A, TULP4, CAMK2G, TMEM263, CHN1, ARHGAP21, TAF15, IGFN1, UBE2V1, PEDS1-UBE2V1,
HHIP, GRB10, GDAP2, UHMK1, TNRC6A, FAM107B, TMEM178A, APH1B

Link: http://www.targetscan.org/cgi-bin/targetscan/vert_70/targetscan.cgi?mirg=hsa-miR-3912
